# abnormal pancreatic delta cell morphology

Organism: Mus musculus (genes given as human orthologs)
Source: Harmonizome dataset MPO Gene-Phenotype Associations
Set type: phenotype
Association: gene-phenotype associations from phenotyping studies of knockout mice
Measurement: association by various assays depending on phenotype

any structural anomaly of the cells found in the pancreas that secrete somatostatin (Mammalian Phenotype Ontology, MP_0005218)

Genes (14):
ARX CCKBR GLIS3 INSM1 MNX1 NEUROD1 NEUROG3 ONECUT1 PAX4 PCSK2 PDX1 SEC61A1 SOX9 TLE3

Link: http://www.informatics.jax.org/searches/Phat.cgi?id=MP:0005218
